nr6a1
Homo sapiens, Harmonizome dataset GeneRIF Biological Term Annotations

nuclear receptor subfamily 6, group A, member 1. This gene encodes an orphan nuclear receptor which is a member of the nuclear hormone receptor family. Its expression pattern suggests that it may be involved in neurogenesis and germ cell development. The protein can homodimerize and bind DNA, but in vivo targets have not been identified. Alternate splicing results in multiple transcript variants.[provided by RefSeq, Jun 2013] (NCBI Entrez Gene Database, 2649)

Set type: biological term
Association: gene-biological term associations from literature-supported statements describing functions of genes
Measurement: association by literature curation

Genes (2):
- NR6A1 (nuclear receptor subfamily 6 group A member 1)
- HCRT (hypocretin neuropeptide precursor)
